Relations of Homo sapiens ZBTB12 in MSigDB transcription factor motif sets, through Pathway Commons

ZBTB12 has its expression controlled by ATF4; CEBPA; CEBPB; CEBPD; CREB1; E2F1; ELK1; ETS1; ETS2; FOXN1; HLF; HNF4A; JUN; LEF1; MYB; NFE2L1; NR2F2; PITX2; PPARA; SP1.